# abnormal lung interstitium morphology

Organism: Mus musculus
Source: Mouse Genome Informatics, Mammalian Phenotype annotations of single-gene genotypes

any structural anomaly of the connective tissue located between the respiratory (airway and alveolar) epithelium, the capillary endothelium and pleural mesothelium; it contains basement membrane composed of collagen, elastin, proteoglycans, and fibronectin; it functions in the mechanical behavior of the lung, and forms a barrier to regulate the flow of plasma constituents from the capillaries to the airway and alveolar spaces

Genes whose perturbation gives this phenotype (19):
- Sharpin (SHANK-associated RH domain interacting protein): Sharpin<cpdm>/Sharpin<cpdm> PMID:8362989
- Hyal3 (hyaluronoglucosaminidase 3): Hyal3<tm1Btr>/Hyal3<tm1Btr> PMID:18762256
- Wfdc2 (WAP four-disulfide core domain 2): Wfdc2<em1Fcw>/Wfdc2<em1Fcw> PMID:31780266
- Cebpa (CCAAT/enhancer binding protein alpha): Cebpa<tm1Kgx>/Cebpa<tm1Kgx> PMID:8798745
- Cyld (CYLD lysine 63 deubiquitinase): Cyld<tm1.1Gmos>/Cyld<tm1.1Gmos> PMID:19412431
- Hat1 (histone aminotransferase 1): Hat1<tm1.1Mrpa>/Hat1<tm1.1Mrpa> PMID:23754951
- Plxnd1 (plexin D1): Plxnd1<em1Zho>/Plxnd1<em1Zho> PMID:34791216
- Stk40 (serine/threonine kinase 40): Stk40<tm1Nju>/Stk40<tm1Nju> PMID:23293024
- Sftpc (surfactant associated protein C): Sftpc<tm1Swg>/Sftpc<tm1Swg> PMID:12519727
- Pthlh (parathyroid hormone-like peptide): Pthlh<tm1Hmk>/Pthlh<tm1Hmk> PMID:15162506
- Bloc1s6 (biogenesis of lysosomal organelles complex-1, subunit 6, pallidin): Bloc1s6<pa>/Bloc1s6<pa> PMID:8441253
- Crebbp (CREB binding protein): Crebbp<tm2Pkb>/Crebbp<tm2Pkb> PMID:16237459
- Zmynd10 (zinc finger, MYND domain containing 10): Zmynd10<tm1(KOMP)Wtsi>/Zmynd10<tm1(KOMP)Wtsi> PMID:29601588
- Ctcf (CCCTC-binding factor): Ctcf<em1Hyao>/Ctcf<em1Hyao> PMID:38951485
- Wnt5a (WNT family member 5A): Wnt5a<tm1Amc>/Wnt5a<tm1Amc> PMID:12142021
- Errfi1 (ERBB receptor feedback inhibitor 1): Errfi1<tm1.1Jwj>/Errfi1<tm1.1Jwj> PMID:19710174
- Lyz2 (lysozyme 2): Lyz2<tm1(HBEGF)Mtka>/Lyz2<+> PMID:17404282
- Fbln1 (fibulin 1): Fbln1<tm1Tmpl>/Fbln1<tm1Tmpl> PMID:11564885
- Egfr (epidermal growth factor receptor): Egfr<tm1Rdk>/Egfr<tm1Rdk> PMID:9205141

Further genes annotated to more specific terms (9):
Cav1, Cftr, Cxcr3, Dkc1, Egr1, Plat, Plau, Ptgs2, Upk1a

Identifier: MP:0002276
Synonyms: abnormal pulmonary interstitium morphology
Parent terms: is a abnormal lung morphology
Child terms with annotated genes: pulmonary interstitial fibrosis (9)
